ZNF25
Homo sapiens, miEAA, NPInter mature

microRNAs (45):
hsa-miR-2052, hsa-miR-520a-3p, hsa-miR-34c-3p, hsa-miR-372-3p, hsa-miR-4280, hsa-miR-17-3p, hsa-miR-194-5p, hsa-miR-520e-3p, hsa-miR-632, hsa-miR-106a-3p, hsa-miR-130b-3p, hsa-miR-520d-3p, hsa-miR-527, hsa-miR-454-3p, hsa-miR-3123, hsa-miR-802, hsa-miR-3127-5p, hsa-miR-541-3p, hsa-miR-302d-3p, hsa-miR-106b-3p, hsa-miR-548x-3p, hsa-miR-301b-3p, hsa-miR-302b-3p, hsa-miR-93-3p, hsa-miR-130a-3p,
hsa-miR-20a-3p, hsa-miR-520b-3p, hsa-miR-3159, hsa-miR-20b-3p, hsa-miR-526b-3p, hsa-miR-26b-3p, hsa-miR-302e, hsa-miR-519d-3p, hsa-miR-449b-3p, hsa-miR-187-3p, hsa-miR-373-3p, hsa-miR-4288, hsa-miR-518a-3p, hsa-miR-4295, hsa-miR-302c-3p, hsa-miR-301a-3p, hsa-miR-520c-3p, hsa-miR-26a-2-3p, hsa-miR-4253, hsa-miR-302a-3p
